chondroitin 4-sulfotransferase activity
Mus musculus, Gene Ontology annotations

Catalysis of the reaction: 3'-phosphoadenosine 5'-phosphosulfate + chondroitin = adenosine 3',5'-bisphosphate + chondroitin 4'-sulfate.

Identifier: GO:0047756
Synonyms: chondroitin 4-sulphotransferase activity
Parent terms: is a chondroitin sulfotransferase activity
Aspect: molecular function
Evidence codes: IEA electronic annotation; ISO sequence orthology; ISS sequence or structural similarity

Genes annotated directly (3):
- Chst11 (carbohydrate sulfotransferase 11): enables, IEA; ISO
- Chst12 (carbohydrate sulfotransferase 12): enables, IEA; ISS; ISO
- Chst13 (carbohydrate sulfotransferase 13): enables, IEA; ISO
